Relations of Homo sapiens ABCF1 in curated interaction databases, through Pathway Commons

ABCF1 interacts with AAR2 (BioGRID) [PMID 28515276]; ABCE1 (BioGRID) [PMID 25659154]; AGR2 (BioGRID) [PMID 30575818]; AP2A1 (DIP) [PMID 26751641]; APP (BioGRID) [PMID 21244100, 21832049]; ARHGAP24 (BioGRID) [PMID 36168627]; BAP1 (BioGRID) [PMID 35446349]; BIRC3 (BioGRID) [PMID 30948266]; BMI1 (IntAct) [PMID 34316702]; BRD3 (BioGRID) [PMID 30554943]; BRD4 (BioGRID) [PMID 30554943, 31239290]; BRD7 (BioGRID) [PMID 30940648]; C19orf53 (DIP) [PMID 26751641]; CCDC181 (IntAct/BioGRID) [PMID 30021884]; CCDC8 (BioGRID) [PMID 24711643]; CCNF (BioGRID) [PMID 36114006]; CDC5L (IntAct) [PMID 20467437]; CFTR (IntAct) [PMID 36012204]; CHD1 (DIP) [PMID 26751641]; CHD4 (BioGRID) [PMID 28977666]; CHMP4C (BioGRID) [PMID 31586073]; CIT (BioGRID) [PMID 31586073]; CMTR1 (BioGRID) [PMID 30320910]; CNOT1 (IntAct/BioGRID) [PMID 26496610]; COA7 (BioGRID) [PMID 35831314].
ABCF1 interacts with COPB2 (DIP) [PMID 26751641]; COPS5 (IntAct/BioGRID) [PMID 21145461]; CUL2 (IntAct/BioGRID) [PMID 21145461]; DAXX (IntAct/BioGRID) [PMID 24981860]; DDRGK1 (BioGRID) [PMID 32807901]; DDX1 (BioGRID) [PMID 22863883]; DDX24 (DIP) [PMID 26751641]; DHX9 (DIP/BioGRID) [PMID 22863883, 26751641]; DIMT1 (BioGRID) [PMID 22863883]; DNAJC2 (BioGRID) [PMID 33957083]; DYNC1I2 (BioGRID) [PMID 22863883]; E2F4 (BioGRID) [PMID 35253629]; ECT2 (BioGRID) [PMID 31586073]; EDC4 (BioGRID) [PMID 22863883]; EED (IntAct/BioGRID) [PMID 24457600, 26496610]; EFTUD2 (BioGRID) [PMID 28515276]; EIF2B2 (BioGRID) [PMID 22863883]; EIF2B3 (BioGRID) [PMID 22863883]; EIF6 (BioGRID/HPRD) [PMID 16169070]; EMC2 (IntAct/BioGRID) [PMID 26496610]; ENG (IntAct) [PMID 31540324]; EP300 (BioGRID) [PMID 33742100]; ESR1 (IntAct/BioGRID) [PMID 31527615]; FBP1 (BioGRID) [PMID 32041737]; FBXW7 (BioGRID) [PMID 33658012].
ABCF1 interacts with FKBP3 (BioGRID) [PMID 22863883]; FMNL1 (BioGRID) [PMID 23182705]; FMR1 (IntAct) [PMID 32525608]; FN1 (IntAct/BioGRID) [PMID 19738201]; FOXO1 (BioGRID) [PMID 36964488]; FRYL (BioGRID) [PMID 22863883]; FZR1 (BioGRID) [PMID 33306668]; GRK5 (BioGRID) [PMID 22952844]; H2AZ1 (IntAct/BioGRID) [PMID 30021884]; H2BC9 (IntAct/BioGRID) [PMID 30021884]; H3-4 (IntAct/BioGRID) [PMID 30021884]; HDGF (IntAct/BioGRID) [PMID 21907836]; HERC2 (BioGRID) [PMID 29511261]; HMGN1P30 (BioGRID) [PMID 26344197]; HMGN2 (IntAct/BioGRID) [PMID 30021884]; HNRNPA0 (BioGRID) [PMID 22863883]; HNRNPA2B1 (BioGRID) [PMID 22863883]; HNRNPM (BioGRID) [PMID 22863883]; HNRNPU (BioGRID) [PMID 22863883]; HSF1 (BioGRID) [PMID 36339263]; HSPA1A (BioGRID) [PMID 32687490]; HSPA1B (BioGRID) [PMID 32687490]; HSPA7 (BioGRID) [PMID 32687490]; IFI16 (IntAct/BioGRID) [PMID 25665578, 31665637]; IGF2BP3 (BioGRID) [PMID 22863883].
ABCF1 interacts with ILF2 (BioGRID) [PMID 22863883]; INS (BioGRID) [PMID 32457219]; IRF6 (BioGRID) [PMID 35831314]; ITFG1 (BioGRID) [PMID 25437307]; ITGB3BP (IntAct) [PMID 16169070]; JUN (IntAct) [PMID 25609649]; KDM1A (IntAct/DIP) [PMID 26751641]; KIF14 (BioGRID) [PMID 31586073]; KIF20A (BioGRID) [PMID 31586073]; KIF23 (BioGRID) [PMID 31586073]; KIF2A (DIP) [PMID 26751641]; LCOR (IntAct) [PMID 35914814]; LIN28A (IntAct) [PMID 34816099]; LOXL2 (BioGRID) [PMID 31409639]; LRRC59 (BioGRID) [PMID 32788342]; LRRK2 (IntAct) [PMID 31046837]; LYAR (IntAct) [PMID 17353931]; MAP2 (BioGRID) [PMID 22863883]; MAP2K1 (BioGRID) [PMID 27684187]; MAPT (IntAct/BioGRID) [PMID 26269332]; MATR3 (BioGRID) [PMID 29511296]; MCM2 (BioGRID) [PMID 25963833]; METTL14 (BioGRID) [PMID 36597993]; MMS19 (BioGRID) [PMID 22678362]; MRE11 (BioGRID) [PMID 22863883].
ABCF1 interacts with MTHFD1 (DIP) [PMID 26751641]; MYC (BioGRID) [PMID 29467282, 35013218]; MYCN (BioGRID) [PMID 35013218]; NAA40 (BioGRID) [PMID 33916271]; NCK1 (IntAct/BioGRID) [PMID 31980649]; NELFB (BioGRID) [PMID 22863883]; NEURL4 (IntAct) [PMID 29426014]; NFX1 (BioGRID) [PMID 31059266]; NINL (BioGRID) [PMID 28718761]; NIPSNAP2 (DIP) [PMID 26751641]; NMT1 (BioGRID) [PMID 22863883]; NOP56 (IntAct/BioGRID) [PMID 26496610]; NR2C2 (BioGRID) [PMID 30463901]; NTRK1 (BioGRID) [PMID 25921289]; NUPR1 (BioGRID) [PMID 32780723]; OBSL1 (BioGRID) [PMID 24711643, 31343991]; OTUB1 (IntAct/BioGRID) [PMID 26752685]; PAAF1 (BioGRID) [PMID 35831314]; PABPN1 (BioGRID) [PMID 35831314]; PAK4 (IntAct) [PMID 29100370]; PAWR (BioGRID) [PMID 35831314]; PCSK4 (IntAct/BioGRID) [PMID 30021884]; PHB1 (BioGRID) [PMID 27025967]; PHLPP1 (BioGRID) [PMID 33397691]; PIH1D1 (BioGRID) [PMID 28515276].
ABCF1 interacts with PINX1 (IntAct) [PMID 17353931]; PLCB4 (DIP) [PMID 26751641]; PLEKHA4 (BioGRID) [PMID 31091453]; POU5F1 (BioGRID) [PMID 26687479]; PPP1R15A (IntAct) [PMID 29109149]; PRC1 (BioGRID) [PMID 31586073]; PRDX1 (DIP) [PMID 26751641]; PRKAB1 (IntAct) [PMID 17353931]; PRKN (BioGRID) [PMID 35256949, 35509820]; PRMT1 (BioGRID) [PMID 34728620]; PRPF8 (BioGRID) [PMID 28515276]; PSMC5 (BioGRID) [PMID 22863883]; PSMC6 (BioGRID) [PMID 22863883]; PSMD13 (BioGRID) [PMID 22863883]; PSMD7 (BioGRID) [PMID 22863883]; PSMD8 (BioGRID) [PMID 22863883]; PTBP1 (BioGRID) [PMID 22863883]; PYHIN1 (BioGRID) [PMID 28077445]; RAF1 (IntAct) [PMID 37045861]; RCHY1 (BioGRID) [PMID 34091597]; RECQL4 (BioGRID) [PMID 29229926]; RFC4 (BioGRID) [PMID 22863883]; RICTOR (BioGRID) [PMID 35973513]; RIGI (BioGRID) [PMID 32513696]; RIOK1 (BioGRID) [PMID 21081503].
ABCF1 interacts with RIPK4 (IntAct/BioGRID) [PMID 32707033]; RNF113A (BioGRID) [PMID 35819319]; RNF2 (BioGRID) [PMID 24457600]; RNF8 (BioGRID) [PMID 35831895]; RPGRIP1L (IntAct/BioGRID) [PMID 27173435]; RPL27A (BioGRID) [PMID 22863883]; RRP1B (IntAct) [PMID 20926688]; RTCB (BioGRID) [PMID 22863883]; RTRAF (BioGRID) [PMID 22863883]; RYBP (IntAct) [PMID 34316702]; SFPQ (DIP) [PMID 26751641]; SIRT6 (BioGRID) [PMID 34244565]; SIRT7 (BioGRID) [PMID 22586326]; SMC2 (DIP) [PMID 26751641]; SMNDC1 (BioGRID) [PMID 35831314]; SNCA (BioGRID) [PMID 36634849]; SNRNP70 (BioGRID) [PMID 29802200]; SNW1 (IntAct) [PMID 20467437]; SPAG6 (BioGRID) [PMID 26344197]; SRPK1 (IntAct) [PMID 23602568]; SRSF3 (DIP) [PMID 26751641]; SUB1 (BioGRID) [PMID 26344197]; SUMO2 (BioGRID) [PMID 32786267]; SYK (BioGRID) [PMID 30770245]; TBL1XR1 (BioGRID) [PMID 22863883].
ABCF1 interacts with TGOLN2 (BioGRID) [PMID 35696571]; TICAM1 (BioGRID) [PMID 30770245]; TIGD6 (IntAct/BioGRID) [PMID 26496610]; TIPARP (BioGRID) [PMID 35439318]; TP53 (BioGRID) [PMID 32807901]; TRAF3 (BioGRID) [PMID 30770245]; TRAF6 (BioGRID) [PMID 30770245]; TRIM25 (BioGRID) [PMID 29117863]; TRIM28 (BioGRID) [PMID 29955894, 36736316]; TRIM6 (BioGRID) [PMID 31992359]; TRIM67 (BioGRID) [PMID 36215168]; UBA1 (BioGRID) [PMID 30770245]; UBE2O (BioGRID) [PMID 36273042]; UBQLN1 (BioGRID) [PMID 33277362]; UBXN7 (BioGRID) [PMID 26389662]; UFL1 (BioGRID) [PMID 32807901]; VIRMA (BioGRID) [PMID 29507755]; WDR5 (BioGRID) [PMID 33022573]; WWP2 (BioGRID) [PMID 31048545]; XPO1 (BioGRID) [PMID 26673895]; XRN2 (DIP) [PMID 26751641]; YBX3 (BioGRID) [PMID 22863883]; ZRANB1 (BioGRID) [PMID 35944360].